# GOBP_POSITIVE_REGULATION_OF_LEUKOCYTE_APOPTOTIC_PROCESS

Organism: Homo sapiens
Source: MSigDB 2026.2.Hs, GO biological process

positive regulation of leukocyte apoptotic process

Members (24):
- BBC3 (BCL2 binding component 3)
- FNIP1 (folliculin interacting protein 1)
- FCAR (Fc alpha receptor)
- ADAM8 (ADAM metallopeptidase domain 8)
- IDO1 (indoleamine 2,3-dioxygenase 1)
- MIR34A (microRNA 34a)
- PRELID1 (PRELI domain containing 1)
- PIK3CB (phosphatidylinositol-4,5-bisphosphate 3-kinase catalytic subunit beta)
- IL10 (interleukin 10)
- ZC3H8 (zinc finger CCCH-type containing 8)
- CDKN2A (cyclin dependent kinase inhibitor 2A)
- LGALS9 (galectin 9)
- SIRT1 (sirtuin 1)
- RAPGEF2 (Rap guanine nucleotide exchange factor 2)
- PERP (p53 apoptosis effector related to PMP22)
- TP53 (tumor protein p53)
- CCL5 (C-C motif chemokine ligand 5)
- LGALS16 (galectin 16)
- ANXA1 (annexin A1)
- CD274 (CD274 molecule)
- PIK3CD (phosphatidylinositol-4,5-bisphosphate 3-kinase catalytic subunit delta)
- LYN (LYN proto-oncogene, Src family tyrosine kinase)
- MEF2C (myocyte enhancer factor 2C)
- HCAR2 (hydroxycarboxylic acid receptor 2)

Exact source: GO:2000108
